SigK iModulon
Bacillus subtilis 168, iModulonDB, dataset modulome

Regulator: SigK
Category: Lifestyles
Overlap with the known regulon: precision 65%, recall 65%
Method: independent component analysis of an RNA expression compendium
Expression variance explained: 2.65%

Member genes:
- yabG (BSU_00430): protease [Function unknown]
- yclG (BSU_03680): unknown [Cell wall/membrane/envelope biogenesis]
- yczM (BSU_03788): unknown
- yczN (BSU_03789): unknown
- ydzH (BSU_05520): unknown
- ydzR (BSU_05529): unknown
- cotP (BSU_05550): inner spore coat protein
- ydgA (BSU_05560): unknown [Function unknown]
- ydgB (BSU_05570): unknown [Function unknown]
- cotA (BSU_06300): laccase, bilirubin oxidase [Secondary metabolite biosynthesis, transport, and catabolism]
- yeeK (BSU_06850): spore coat protein
- yfnH (BSU_07270): unknown [Translation, ribosomal structure and biogenesis]
- yfnG (BSU_07280): unknown [Cell wall/membrane/envelope biogenesis]
- yfnF (BSU_07290): unknown [Cell wall/membrane/envelope biogenesis]
- yfnE (BSU_07300): unknown [Function unknown]
- yfnD (BSU_07310): unknown [Cell wall/membrane/envelope biogenesis]
- sspE (BSU_08660): small acid-soluble spore protein (major gamma-type SASP) [Function unknown]
- ygaK (BSU_08800): unknown [Energy production and conversion]
- yhbH (BSU_08980): unknown [Function unknown]
- yhcO (BSU_09165): unknown [Function unknown]
- yhcQ (BSU_09180): unknown [Cell wall/membrane/envelope biogenesis]
- yhcV (BSU_09230): unknown [Function unknown]
- yhdB (BSU_09350): unknown [Function unknown]
- sscA (BSU_09958): small spore protein
- sscB (BSU_09959): spore and germination protein
- gerPF (BSU_10670): unknown [Function unknown]
- gerPA (BSU_10720): unknown [Function unknown]
- yisZ (BSU_10910): adenylylsulfate kinase [Inorganic ion transport and metabolism]
- yitA (BSU_10920): sulfate adenylyltransferase [Inorganic ion transport and metabolism]
- yitB (BSU_10930): phospho-adenylylsulfate sulfotransferase [Amino acid transport and metabolism]
- yitC (BSU_10940): unknown [Coenzyme transport and metabolism]
- yitD (BSU_10950): phosphosulfolactate synthase [Function unknown]
- yjaU (BSU_11280): unknown [Lipid transport and metabolism]
- cotZ (BSU_11740): spore crust protein (insoluble fraction) [Function unknown]
- cotY (BSU_11750): spore crust protein (insoluble fraction) [Function unknown]
- cotX (BSU_11760): spore crust protein (insoluble fraction) [Function unknown]
- cotW (BSU_11770): spore crust protein (insoluble fraction) [Function unknown]
- cotV (BSU_11780): spore crust protein (insoluble fraction) [Function unknown]
- BSU_11798: protein remnant
- yjcB (BSU_11800): sporulation-specific protein
- yjcZ (BSU_11809): unknown
- spoVIF (BSU_11810): unknown [Function unknown]
- cotT (BSU_12090): spore coat protein (inner)
- ykzP (BSU_13509): unknown
- ykzE (BSU_13510): unknown [Function unknown]
- ykvP (BSU_13780): unknown [Cell wall/membrane/envelope biogenesis]
- ykzQ (BSU_13789): unknown
- ykvQ (BSU_13790): unknown [Carbohydrate transport and metabolism]
- ykzV (BSU_14569): unknown
- BSU_14568: putative antitoxin
- ylbD (BSU_14970): spore coat protein [Function unknown]
- ylbE (BSU_14980): unknown [Function unknown]
- spoVFA (BSU_16730): dipicolinate synthase (subunit A) [Energy production and conversion]
- spoVFB (BSU_16740): dipicolinate synthase (subunit B) [Coenzyme transport and metabolism]
- ymfJ (BSU_16880): unknown [Function unknown]
- aprX (BSU_17260): intracellular alkaline serine protease [Post-translational modification, protein turnover, and chaperones]
- ymaG (BSU_17310): spore coat protein
- cwlC (BSU_17410): N-acetylmuramoyl-L-alanine amidase [Cell wall/membrane/envelope biogenesis]
- cotU (BSU_17670): outer spore coat protein
- cotC (BSU_17700): spore coat protein (outer)
- cotM (BSU_17970): spore coat protein (outer) [Post-translational modification, protein turnover, and chaperones]
- sspP (BSU_17980): probable small acid-soluble spore protein (minor) [Function unknown]
- tlp (BSU_18030): thioredoxin-like protein [Function unknown]
- oxdD (BSU_18670): oxalate decarboxylase [Carbohydrate transport and metabolism]
- yobW (BSU_19110): unknown [Function unknown]
- gerT (BSU_19490): spore coat protein [Function unknown]
- yojB (BSU_19510): unknown
- yodH (BSU_19600): unknown [Secondary metabolite biosynthesis, transport, and catabolism]
- yodI (BSU_19610): unknown [Function unknown]
- yozD (BSU_19660): unknown [Function unknown]
- yodN (BSU_19670): unknown [Function unknown]
- yoyG (BSU_19749): unknown
- cgeD (BSU_19760): unknown [Cell wall/membrane/envelope biogenesis]
- cgeC (BSU_19770): unknown [Function unknown]
- cgeA (BSU_19780): spore crust protein [Function unknown]
- cgeB (BSU_19790): unknown [Function unknown]
- yodU (BSU_19810): UDP-NAcGlcA inverting 4,6-dehydratase (N-terminal part)
- yosA (BSU_20190): unknown
- yopW (BSU_20740): unknown
- ypqP (BSU_21670): unknown
- cotD (BSU_22200): spore coat protein (inner) [Function unknown]
- ypqA (BSU_22240): unknown
- yppG (BSU_22250): spore coat protein [Function unknown]
- ypzD (BSU_23350): unknown
- yqfX (BSU_25080): unknown [Function unknown]
- yqfQ (BSU_25150): unknown [Function unknown]
- BSU_25565: hypothetical protein
- cwlH (BSU_25710): N-acetylmuramoyl-L-alanine amidase
- yqcI (BSU_25820): unknown
- yrpDX (BSU_26826): expressed polypeptide of unknown function
- yrrD (BSU_27470): forespore-specific sporulation protein [Function unknown]
- yszA (BSU_28099): conserved protein of unknown function
- ysnD (BSU_28320): spore coat protein
- gerE (BSU_28410): transcriptional regulator (LuxR-FixJ family) [Transcription]
- sspA (BSU_29570): small acid-soluble spore protein (major alpha-type SASP)
- ytzC (BSU_30470): unknown [Function unknown]
- ytlA (BSU_30595): putative [SW|ABC transporter] (binding protein) [Inorganic ion transport and metabolism]
- ytlD (BSU_30620): [SW|ABC transporter] (permease) [Inorganic ion transport and metabolism]
- ytcA (BSU_30860): unknown [Cell wall/membrane/envelope biogenesis]
- ytcB (BSU_30870): putative UDP-glucose epimerase [Cell wall/membrane/envelope biogenesis]
- ytcC (BSU_30880): sporulation protein [Cell wall/membrane/envelope biogenesis]
- ytxO (BSU_30890): outer spore coat protein
- cotS (BSU_30900): spore coat protein [Function unknown]
- cotSA (BSU_30910): spore coat protein [Cell wall/membrane/envelope biogenesis]
- cotI (BSU_30920): outer spore coat protein [Function unknown]
- yubC (BSU_31140): cysteine dioxygenase [Function unknown]
- tgl (BSU_31270): spore associated transglutaminase [Coenzyme transport and metabolism]
- yunC (BSU_32360): unknown [Function unknown]
- yuzJ (BSU_32469): unknown
- sspG (BSU_32640): small acid-soluble spore protein (minor)
- yurS (BSU_32650): sporulation protein [Function unknown]
- fadM (BSU_32850): unknown
- sspJ (BSU_33340): small acid-soluble spore protein (minor)
- cotQ (BSU_34520): spore coat protein [Energy production and conversion]
- cotR (BSU_34530): outer spore coat lipolytic enzyme [Function unknown]
- ywrK (BSU_36030): unknown
- ywrJ (BSU_36040): sporulation protein [Function unknown]
- cotB (BSU_36050): spore coat protein (outer) [Function unknown]
- cotG (BSU_36070): spore coat protein
- ywhK (BSU_37450): unknown
- spsL (BSU_37810): dTDP -4-dehydrorhamnose-3,5-epimerase [Cell wall/membrane/envelope biogenesis]
- spsK (BSU_37820): dTDP-4-dehydrorhamnose reductase [Cell wall/membrane/envelope biogenesis]
- spsJ (BSU_37830): dTDP -glucose-4,6-dehydratase [Cell wall/membrane/envelope biogenesis]
- spsI (BSU_37840): glucose-1-phosphate thymidylyltransferase [Cell wall/membrane/envelope biogenesis]
- spsG (BSU_37850): unknown [Cell wall/membrane/envelope biogenesis]
- spsF (BSU_37860): unknown [Cell wall/membrane/envelope biogenesis]
- spsE (BSU_37870): unknown [Cell wall/membrane/envelope biogenesis]
- spsD (BSU_37880): unknown [Transcription]
- spsC (BSU_37890): aminotransferase [Amino acid transport and metabolism]
- spsB (BSU_37900): unknown [Cell wall/membrane/envelope biogenesis]
- spsA (BSU_37910): nucleotide-sugar-dependent glycosyltransferase [Cell wall/membrane/envelope biogenesis]
- yxeE (BSU_39580): spore coat protein [Function unknown]
- cotF (BSU_40530): spore coat protein [Cell wall/membrane/envelope biogenesis]
